Organism: Sus scrofa
Source: Gene Ontology annotations
Aspect: molecular function
Evidence codes: IBA biological aspect of ancestor; IEA electronic annotation

Genes annotated directly (3):
- PRMT5 (protein arginine methyltransferase 5): enables, IEA
- NDUFAF7 (NADH:ubiquinone oxidoreductase complex assembly factor 7): enables, IEA; IBA
- PRMT7 (protein arginine methyltransferase 7): enables, IEA

GO term: protein-arginine omega-N symmetric methyltransferase activity
Catalysis of the addition of a second methyl group to methylated peptidyl-arginine. Methylation is on the terminal nitrogen (omega nitrogen) residue that is not already methylated, resulting in symmetrical peptidyl-N(omega),N'(omega)-dimethyled arginine residues.
Identifier: GO:0035243
Synonyms: protein arginine omega-N symmetric methylase activity; protein arginine omega-N symmetric methyltransferase activity
Parent terms: is a protein-arginine N-methyltransferase activity
